Motor protein
Homo sapiens, Human Protein Atlas

Genes (131):
MYO9A, KIF5A, MYH13, KIF18B, KIF16B, DYNLT3, DNAH11, MYL3, DYNC1H1, MYH9, MYH1, MYL6, KIF21A, MYO1E, MYH11, SLC26A5, MYL11, DNM2, KIF17, MYO5A, MYO1A, KIF5B, MYO1D, DNM1, DNAI2,
MYL9, KIF3A, MYO5C, MYL2, KLC2, MYH7B, DYNLL2, DNAH8, KIF25, MYL4, MYH2, KLC3, KIF13A, MYH15, DYNC2LI1, DNALI1, KLC1, KIF4B, MYO7B, DYNC1I1, KIF20A, MYO1F, DYNC2H1, DYNC1LI1, MYH14,
KIF27, MYL1, KIF3C, MYO7A, DNAH12, KIF2B, DYNLT1, CENPE, MYO15A, KIFC1, KIF9, MYH8, KIF26B, KIF14, DYNC1LI2, DYNLL1, KIF24, DYNC1I2, MYO6, MYO1G, DYNLT2, DNAH6, MYH4, MYL12A, DNAI1,
MYL12B, DNAH1, KIF22, MYO18A, KIF20B, MYO9B, MYH3, MYO3B, KIF18A, DNAH2, MYL5, KIF21B, MYO3A, DNAH9, MYL6B, KIF2A, DNAH5, KIFC3, KIF6, MYO19, MYO10, MYO18B, KIF11, KIF1A, KIF26A,
DNAH17, DNAH7, KIF19, DYNLRB1, KIF7, KIF1C, MYH10, DNAH3, KIF5C, MYH6, KIF1B, KIF23, MYO16, DNAL4, DNAL1, KLC4, MYL7, KIF4A, MYH7, MYO1C, KIF13B, DYNLRB2, KIF15, KIF3B, DNM3,
DNAH10, MYO1B, STARD9, KIFC2, DNAH14, MYO5B
